Organism: Mus musculus
Source: Gene Ontology annotations
Aspect: molecular function
Evidence codes: IEA electronic annotation

Genes annotated directly: enables, IEA (4):
Ckm, Ckmt1, Ckmt2, Ckb

Further genes annotated to more specific terms (3):
- Nme1 (NME/NM23 nucleoside diphosphate kinase 1)
- Map4k4 (mitogen-activated protein kinase kinase kinase kinase 4)
- Nme2 (NME/NM23 nucleoside diphosphate kinase 2)

GO term: phosphotransferase activity, nitrogenous group as acceptor
Catalysis of the transfer of a phosphorus-containing group from one compound (donor) to a nitrogenous group (acceptor).
Identifier: GO:0016775
Parent terms: is a transferase activity, transferring phosphorus-containing groups
Child terms with annotated genes: creatine kinase activity (5); protein histidine kinase activity (2)
